FOXA1 27270436 ChIP-Seq VCaP Human Prostate Carcinoma (part 1 of 2)
Homo sapiens, Enrichr library ChEA 2022

Study: PMID:27270436
Set type: target genes near binding peaks of a transcription factor in ChIP experiments
Resource: https://maayanlab.cloud/chea3/

Genes (3331):
RBM43, MTDH, FAM3C, GDPD1, AGO4, AMOTL2, LRRK1, TIMM8B, GLS, BMX, TPD52L1, TAB2, PAXIP1, CSDE1, NMRK1, MYL12B, SESN1, UGT8, ATP6V0E1, DSEL, SPRY1, REXO2, DLG5, SLC9A2, SGK3,
ARAP1, FREM1, SLC1A5, ANP32A, ELF2, WNT2, CA13, CHD2, PIM1, PPFIBP2, FAAH, COX7A2L, PSMA3, ABCC1, ELSPBP1, RSRC2, NDST4, PCF11, EXOSC4, FAM171B, MAML2, NOP58, RBM45, PNMA1, XRCC2,
RBM22, TMCO1, DLL4, DNAJC21, CSNK1G3, EWSR1, MCM4, ARHGAP1, RCC2, RHPN2, SCN4B, OVOL1, CHURC1, PTRHD1, TRIM68, SLX4IP, ALDH1A1, TOM1L1, TOP2A, ZFAND1, CNNM2, DNAJC6, SH3BGRL2, RNF186, ADCK2,
CCDC9B, CPA6, CD44, RBFOX2, TRPM1, CDH7, SOD2, INKA2, TLCD1, TUBA1B, HBP1, HIP1, NAA60, ZNF3, RPS27, EIF4A3, KEAP1, CYP3A43, SCAND3, NTN4, GPR146, ACOXL, MAPK1IP1L, PRIM1, FOXM1,
TKFC, RNF43, TM4SF1, TRAPPC2B, SNX1, MGP, WEE1, SLCO1A2, VAMP4, LPAR6, TTC8, ACVR2B, HSPA13, RPL12, TOR2A, LEMD3, ZNF763, EPRS1, SLC6A15, CDK12, COX20, FRYL, ARID5A, FUNDC2, FAM13A,
SH3YL1, BATF, CENPF, CDHR3, RHCG, WDR26, GOLGA4, STXBP5, POLI, RIPK2, KHDRBS3, MGST2, FAM91A1, PRR18, ZNF770, MYO9B, COLEC12, DGUOK, RND3, SENP8, DHRS7, RABGAP1, ESPL1, PAX9, TOP1,
YME1L1, HNRNPL, MTCL3, ATXN7, HNRNPA0, TARP, MAPRE2, LIMCH1, ANKIB1, ADGRL2, CCDC171, MAGEB2, DNAJB4, NFATC1, EIF2AK4, SGIP1, TNIK, KLF9, THRB, EHF, MAML3, H3C2, LRCH1, MACROH2A1, CDC42EP3,
NUMA1, USP54, PATJ, TAOK1, MAN1C1, RMND1, GAREM1, CRELD1, SZRD1, COXFA4, GALNT11, ZNF573, GNPTAB, RIF1, BLOC1S6, BRPF3, SERPIND1, SLC25A3, CTSL, PRMT5, SEC31A, ISCU, FBXO28, STIM2, PRKD1,
USP1, HSD17B6, H2AC21, SMYD2, CXXC4, S100A10, TP53INP2, PRSS3, NUDT15, MAP3K13, RALGAPA1, CACNB2, KLRC2, GPAT3, BSPRY, TMEM248, MC5R, H2AC11, ARFGEF1, INO80D, GSTA4, GALNT18, GAPVD1, PPARG, LSR,
INSIG2, OSBPL10, ELFN1, ZNF615, CHMP5, GSTP1, SLC10A7, ZMYND11, DPP4, PPP2R3A, PBLD, CAB39L, SBSPON, LRRC2, ACYP2, REPS1, RAB33B, VTI1A, MPC2, EVC2, SLC7A11, C2CD2, EHBP1L1, NRARP, MMUT,
SLC29A1, ANKRD22, COA6, GNL1, ATXN7L1, SFPQ, EGLN1, SLTM, RARG, ATP2C1, RBM28, MRPL15, BCL2L1, DSTN, DNAJA1, CHCHD4, LPP, DYRK4, BCL6, PPP2R1B, TMEM183A, WDR25, HDAC9, CNDP2, MRPL35,
MXD3, NAALAD2, CNPY1, DOCK9, DMAC2L, ACTR6, FAM193B, GHR, ZW10, NFATC4, CEP152, ECE1, BRI3, SMCO4, TRPM2, MAGI3, FKBP5, ADAR, LRRC58, ZNF233, PABPC4L, MLPH, NDUFV2, SEMA6A, SYNGR4,
STK11IP, FEZF1, MVB12B, PKDCC, MRI1, DISP1, HYLS1, PLA2G2F, CDH26, UBR5, UVSSA, HEXIM2, CHRNA2, UGDH, SRSF10, FYN, GSK3B, BCDIN3D, BTN3A2, ZNF875, ZBTB26, REEP3, OTULINL, ZNF704, EFR3A,
CNN3, SLC25A51, DDIT4, PSAP, WARS1, ATG2B, RPL28, EEIG1, HSPD1, PRKAR2B, DGKE, CARMIL1, E2F1, ARNT, TRAF4, TRIM23, AQP3, CDC73, SPTBN1, ENOX1, ZDHHC2, TPX2, LRIG3, MAPK10, TSNARE1,
PIK3R1, ITM2B, ZNF30, UTP6, EIPR1, RBM15, DNAJC25, G2E3, PCNA, KCNS3, ATF1, LEF1, TAPBP, HDGFL3, QRSL1, IFIH1, MEGF9, OSBP, MCL1, BTF3, NMI, AASDH, COG3, FGL1, CUEDC1,
TOB1, ZNF616, ZNF24, NTM, FBXL3, SETD3, PRKRIP1, HELQ, RALGAPA2, ATF2, PLD1, MRPS10, AFMID, PIK3C2A, PIGK, DKC1, PDE8B, SGSM1, TRIP11, AMACR, NHSL3, NUMB, FAAP20, RTN1, ESYT1,
EEF1B2, ASXL1, YAP1, OTOR, ITPKB, GXYLT2, PDCD6IP, SPAG5, ELK3, TMEM9, BHLHE41, EYA2, FNDC3B, PHF12, DNAJC2, NECTIN2, SCIN, ARL14, RCL1, LPCAT3, DHX36, UTRN, TMEM129, PHACTR4, TMPRSS11F,
DHRS3, AIFM1, PEBP1, HIF1A, VASN, THAP8, CLASP1, ZBTB40, MPHOSPH9, BCAM, H1-2, MAPKAPK2, TNFAIP1, HK1, ZNF444, BLNK, MMP24, ARG1, ITGB8, SNAPC3, KSR1, DYM, LAMA4, CTSF, HYKK,
EIF2AK3, PHC2, CRTAM, SOCS7, RSL24D1, TASOR, SLC35F5, RNF10, TMEM205, DPH1, UBE2H, RBM7, ZNF610, PTH2R, MEPCE, MLLT11, UIMC1, CNST, TOP2B, PRDX2, BMP7, ASF1B, CDS1, RAB8A, SHROOM2,
PRR19, DCBLD1, KAZALD1, KDM2A, TRAPPC9, POC1B, TMCO4, MIA3, TUBA1C, ZWILCH, PICALM, PTP4A1, HOXB13, CDH22, PDE4B, FILIP1L, SMAD6, ATP8A1, GINM1, CBR4, RNF24, TEX261, TBC1D14, CTNNBL1, TLK1,
NIPSNAP3A, EVI2A, ANTXR2, ZNF688, MPHOSPH10, VKORC1L1, TPP2, IGSF9B, HOXC4, TTF2, NCKAP5, GNRH2, MRPS14, OXR1, TFF3, PGM2L1, USP53, UFD1, ABHD4, UPF2, CRISP3, DUSP16, FAM110B, INHBB, SIAH1,
AGPS, IKZF3, DEGS1, CDK17, SLCO5A1, SERPINE2, CAPN7, DEFB127, IGF1R, SLC30A10, FCHO2, SRSF8, PAX6, MAP3K20, SKAP1, DYNLRB2, ACOX2, LAMA3, METAP1, USO1, DST, ADAM15, ALDH16A1, PHTF2, GANC,
AKAP8, ING3, AFF1, CD9, FAM234B, PHOSPHO2, PPP2R5C, STRBP, WNT16, SELENOP, PHF8, RNF113B, TRIM38, ROR1, CBX4, UGT2B17, DENR, BIRC2, GADD45G, ABHD12, CAMLG, VIPR1, ITGA4, SELENOS, WDR5B,
TBL1X, EVA1C, SDC2, RANBP2, ATF6, RAP2B, ZNF385B, RDH12, FRY, OGA, RUNDC1, OSBPL6, HNF1B, ZNF394, ZNF331, DMTF1, CASD1, RASSF3, NCR3LG1, NOCT, SOS2, PIGA, HIP1R, FRG1, ETFA,
CA12, SLC25A37, APP, SPRED1, BACH1, XRN1, DUSP4, PAPOLG, ADD3, OSTC, SENP7, TGOLN2, APBB2, UNG, POLR2M, TRIM14, LIPT1, PIK3CA, PLCE1, ADGRF3, TNK2, CBLB, CACNA1H, ZNF81, FMN1,
SLC17A2, RPS27L, TRIM69, SNX10, PAWR, USP32, ESRP2, SLC16A1, PSME4, ZBTB20, ZCWPW1, NETO1, DMXL1, RBM12B, ZSWIM8, ALDH18A1, USP36, ILRUN, PBX1, DSCAM, GART, SLC12A6, GABRB3, LMO4, STPG4,
DHTKD1, EXOSC5, NR2C2, PUS10, PRC1, CENPW, SEC14L1, MXI1, TOB2, COG5, ABT1, TCF7L2, SOS1, SPHK2, BMF, PALLD, DIP2B, GRK4, JADE2, TWF1, ELK4, TRIM2, LDLRAD4, SLC24A2, TNFSF15,
CXCR6, NPLOC4, ABCA12, A2M, KANSL3, GRHL2, ARL6IP6, GXYLT1, TP53INP1, ZNF383, DEPDC1, DBT, MACROD2, TBR1, KALRN, TIA1, KIF25, DMXL2, MARCHF6, RARB, CNTLN, DTNA, NPNT, BSCL2, ANP32E,
DENND1B, ZBTB7B, CCDC86, KLK2, DARS1, ZNF326, SEL1L, PTPRH, CFAP77, SRSF4, CASC3, CDC23, FDFT1, VPS26B, BZW2, CFAP70, SELENOW, FOXN2, PKN2, CFAP157, DCPS, RAPGEF4, FBXO8, ENPP3, LRP12,
SOX13, NR4A3, NDC80, ZER1, AKIRIN1, PAIP2B, FAM110A, CBFA2T2, PLS1, TXNDC8, WWP2, LUC7L2, IFNGR2, NRXN3, NOL6, PHLDA1, NUP54, PRPF19, GGACT, TMCC3, ACKR4, ZC3HAV1, RAB40B, GMNN, JPH1,
PAFAH2, LGI1, NEDD4, ARRDC3, ZNF740, SGCE, WDR75, SLC13A3, EFCAB14, SESN3, GPR108, CENPS, SH3D19, MNS1, MCRS1, NECAP1, CCDC68, CEBPZ, CEP131, PLXDC1, OGDH, LMO7, RNF13, FAM135A, SBNO1,
RBM33, B4GALT5, EXPH5, APH1B, ARF4, EIF1, KMT2A, ANKRD17, URI1, ST3GAL3, NSMAF, FTL, CKAP2L, CRY2, PPP1R3D, PIGS, CCNG2, AGPAT4, ZNF318, EFNA1, SPOPL, TDRD1, FRAT1, VPS37C, CNIH1,
ICA1L, PKD1L1, TSHZ1, GTF2A1, TMEM167B, SFR1, PIK3R3, MKLN1, SLC25A33, ZNF17, ZKSCAN1, SF3B6, PLEKHH1, OTUD7B, STT3B, PARM1, CSE1L, ANAPC13, BEST3, ATAD2, WSB1, EIF4EBP1, GRWD1, LRRC25, GGH,
CADPS2, ARHGAP5, SCN8A, ANO4, RERG, ACKR3, KBTBD2, ANK3, FUZ, DDX59, PMEPA1, PPP4R3B, UMODL1, LUM, GRAMD1A, ANXA3, PANK2, SP1, SOX5, PTPN21, B3GNT6, SQLE, KRT8, EAPP, CGNL1,
DLAT, ZNF292, LRP1, DEPDC1B, RAB3C, OXCT1, VIRMA, ERCC1, HMGB2, ACTR3, PDGFB, UBR4, NBEAL1, ZFP82, GRB7, ANKRD37, RNF44, SYK, LAMTOR1, TMEM177, VEGFC, ZNF793, WNT5B, MEX3B, ITPRIP,
BRWD1, SYNE1, NUCB2, TBC1D20, MRPS18A, UROD, UBE3D, AMTN, DIAPH1, HSP90B1, RAB27B, L3HYPDH, AUH, NIN, BSDC1, PLPP3, ITGA3, HMCN1, TSC1, NFE2L2, GADD45B, CHDH, SLMAP, SIN3A, PANK1,
H2AJ, NINJ1, PPP1CB, SLC44A1, DNAH12, KRTAP3-3, ESYT2, ADAP2, BZW1, PIK3IP1, ANGEL1, PARL, ARHGEF26, TAFA2, TLCD5, RASGEF1B, HEMK1, TRAF3, TSPAN3, KRTAP3-1, NEK1, ARAF, ETV3, CWF19L2, HECTD2,
CNOT6L, MTUS1, KAT7, DHX40, GJB3, GABPB2, HSPA1B, ERGIC1, ATP13A3, HNRNPR, CENPA, LCP1, APEH, TMEM117, EPDR1, PELI1, GPR37, TAF12, CTDSPL2, ACBD6, CACNA2D3, ZBTB42, PNPLA8, SUSD6, SKA1,
MFSD8, CXCL5, CRTC3, HOPX, B4GALT1, SHH, UNC93B1, MED25, TUBE1, QSOX1, LARP4, MGST3, IMP3, ASPN, FZD1, BAZ1B, NET1, KLHL24, PFAS, PPP1R21, FAM47E, MPZL1, FGF13, HSPG2, H2AZ1,
CRK, MAP4, SEPTIN11, CAPN5, IGF2BP2, PPP6R1, NEBL, BCAS1, FBXL7, NFXL1, BRD10, RAD54B, TSLIG1, SPPL2A, LRRC4C, IPO5, GCLC, PSMC2, MATN3, TBC1D2, ZFAND5, GRB10, MTREX, PPP3CA, UBAP2,
ITPRID2, RPLP1, NLK, CTXN3, RPL21, TYW2, TENT4A, HOXA6, NBPF15, ATP6V1B1, NFKB1, ZNHIT3, PNLIPRP1, CAPS2, MALT1, CDKN2AIP, COL14A1, ADM, PCSK5, CD55, MXD1, FAM76B, A2ML1, HTR3B, POC1A,
MLLT3, PALMD, SLC35D1, SRI, SERBP1, NR2F1, KLF7, RSRP1, AARD, NRSN2, MB21D2, FOXO3, DYRK2, FBXO5, TJP2, RTTN, BAHCC1, IMMP1L, KDM7A, YIPF4, CACHD1, ICA1, MEF2A, ZNF462, STAMBPL1,
EIF4ENIF1, REV3L, YPEL2, CTBP2, DDX6, ZMYND19, ST6GALNAC6, PFDN6, KRT4, CNGA1, APOD, CFAP69, FBXL8, NT5DC3, RRAS, RPS12, TDP2, RUNX1, PNN, ACACA, MMP10, PKP2, UBE2T, XDH, CNR1,
SPC24, TMEM207, CEP162, TRIM59, ID4, UGT2B4, NDUFAF6, STX3, SLC31A2, RAD52, SMAD4, HADHA, XIRP1, MYPN, PDIA5, PLEKHM3, GLB1L3, ZNF611, IRF2BP2, SCAF11, RBM47, WNT5A, LZTFL1, ZBTB25, SUCLG1,
DIPK2A, SECISBP2, AKAP12, CMC1, EIF3E, SKA3, PHKA2, SOX2, NFYC, TXNRD1, C2CD3, LRIG1, KIZ, NOD1, LHX9, EZH1, ERH, GLYATL1, SGO1, KLKB1, ERLEC1, DEPTOR, ZNF687, RAB21, ZNF274,
ZNF649, UBQLN1, IL23R, HOXA13, ZHX2, AKAP7, CPEB3, TTI2, SC5D, SMIM15, MORC3, RANBP3L, FAH, RAD21, SORT1, BTF3L4, INIP, APOL2, ZNF335, HMGCS2, TIMM13, SINHCAF, DDHD1, TSLIG3C, CDKN2B,
CCDC146, CREBZF, PTPRN2, CTNNA1, SAXO2, TREM1, UBL7, TMEM98, MRPL41, LSS, EXO1, RNF135, ZSCAN22, RGMB, PTPRK, AK3, SSH2, TMC6, RPA3, DAAM1, ZNF775, SLC38A1, PDE4D, MIS18BP1, STPG2,
PATL1, WDR37, SH3BP5L, DUSP14, GREB1, NCOA5, COX18, PCBP2, MED28, LRP10, UBALD2, BTN3A3, ATP5PB, KLF4, FOXN4, NCOA2, IGIP, TLE1, TCAF1, MACO1, LRRFIP2, PTGFR, ZC3H6, HMGN4, HJV,
TMEM230, LNX2, ACBD5, PIKFYVE, CYP2R1, DSC3, PCCA, RPS6, PBX3, PGM2, PI4K2A, TIAM2, ZNF277, ECH1, CDCA7, MITF, ARRDC2, SLC25A19, HRCT1, CADPS, STARD13, GP9, SETDB1, MBOAT2, TPM4,
CUL1, SPRR2G, H2AC15, FBXL18, NDUFA6, CDK2, IL6ST, SYTL5, AIMP1, SLC11A2, ARHGAP29, HID1, SAMD8, CPT1A, DCAF5, ERN1, HOXC5, FTCD, GEMIN7, ACTA2, MTMR14, NEB, ABHD3, MELK, CEP57L1,
XPOT, RAD50, SLC26A5, SLC35H1, MAD2L1BP, PMS1, CXCL3, NBN, SMAD1, ALDH4A1, FAM81B, ANAPC15, EIF3H, TRAK1, PDE8A, HEPACAM2, HIBADH, NEDD4L, FIS1, PARD6G, TMC1, SMCHD1, PSMB2, NAB1, LEPR,
MROH8, SULT1E1, UBR2, RETSAT, AGBL5, OSGIN2, SLC9A1, LIX1, MTERF2, ATF7IP, ME3, MIOS, ITPRID1, PTCH1, B3GALT2, SMARCAD1, OVOL2, CD177, TRIM33, BPNT1, IL38, STARD10, SMG9, NT5DC1, SLC25A44,
FAM3B, SEC24B, IL33, ACSL5, COMMD1, TMEM168, TRIM27, LSM6, KARS1, CISD1, PBRM1, TM4SF20, VPS13D, PCNT, TTC13, ACO2, PIAS1, LRRC55, CADM1, RANGAP1, AKAP1, IQGAP3, A1CF, CDK1, CDC42EP4,
BMP2K, ZNF564, ZNF281, CPD, STOM, PSMD7, M6PR, ILF3, ZCWPW2, ZSCAN2, TRIM16, INSYN2B, HMGN3, ITPR1, PTPRR, PRKAG2, DIP2C, KLHL12, MTAP, RCBTB1, RPL18A, KLHL3, CLMN, SCP2, MYO1B,
ARID1A, HAUS6, HDAC1, NDFIP1, USP3, AFTPH, PLCB4, FAM120A, EPC1, SSTR5, DPP8, ONECUT2, SLC39A10, KIF1B, PRICKLE1, CMBL, SUPT4H1, IVNS1ABP, SLAIN2, STK35, TMEM165, FEM1B, RPSA, NFKBIZ, CAST,
TMBIM4, MED13L, CRCP, RAB3IP, NDRG1, RNF145, NOSTRIN, CIAO2A, PIK3C2B, TRA2A, ZNF8, ASAH1, KRABD2, PLK4, PHYHIPL, LRBA, CHTOP, CHD6, TMEM144, UGT2B11, MGLL, SCAP, HIPK2, SPAM1, TTC39B,
CCDC186, MGAT5, MBP, TALDO1, DOP1B, STPG1, CANX, DCAF8, CD8A, DDX54, TTC7B, MAP3K7, TICRR, LAPTM4A, LRRC69, KIAA1586, DLX1, GATA6, WWC2, MAB21L3, ST7, RAP1B, AKAP5, UGT2B10, LCORL,
RPRD2, ATP2C2, ATAD1, CP, ANKRD46, TBC1D17, ADGRG6, HIGD2A, DLGAP5, ZFY, SLC22A3, ATXN3, COA1, UNK, NHLRC2, HES1, PLA2G2A, NAXD, RERE, AP4E1, NAPG, PPFIBP1, PARD3, LAMB1, PIGP,
BNIP5, DENND4A, SORBS2, ANO6, CCNB1IP1, RPTOR, ACTR1A, WASL, RAP1GAP, ZNF219, FNBP1L, TRMT6, RWDD2A, HNF1A, APPL1, PITPNC1, PKNOX1, MRRF, CLASP2, ARHGAP6, SLC7A6, VEZT, RFTN1, CITED2, SGMS1,
DCTN6, MPC1, CRYBG1, ERRFI1, FAM222B, NFIX, MAN2A1, ZFP36L2, ELAC1, ELOF1, CREB3L1, USP45, UCHL1, CCDC174, CC2D2A, EML6, HLX, ZSCAN31, FARP1, BICC1, TRIM52, ASNSD1, RIPK1, PTPRB, FLT4,
CCDC163, EBPL, SCGN, HYAL4, OSER1, HGSNAT, TMED4, ERICH5, STC2, KIFC1, COL28A1, FBXO22, KIAA0930, RFFL, TPRG1L, USP34, IQSEC1, ELAC2, CECR2, EPHA7, IQCH, SMIM29, PSMG1, MOK, TNRC6B,
ZNF181, RAB3A, ASNS, SLC35B4, BCL9, IL12A, RAB5B, ITPR3, RAD18, TMEM181, LENG9, CPEB4, SKA2, SSPN, ALDH3A2, HEXIM1, TRERF1, ELF1, UBR3, MAX, HPGD, RAB8B, RGS4, PRCD, MYC,
SLC2A5, TNRC18, MRPL18, ABCC5, CTBP1, MED26, FRA10AC1, ATP6V1H, THAP5, SBF2, IFT74, LSM3, DEFB132, LYRM9, ERCC8, BAZ2A, CACNA2D1, CACNA1C, ARHGEF12, NCDN, FBXO33, WBP1L, CYP51A1, MLF2, HNRNPA2B1,
DPY19L2, FSHB, LRP5, TNPO3, SLC25A25, NSA2, CDCA2, HMGA2, CCNT1, BEND5, TM6SF1, FZD4, SMG7, ST6GALNAC5, PKM, NEGR1, STARD3, KCNQ3, PMAIP1, TFCP2L1, EIF3D, SULF1, ID1, BFSP1, METTL3,
CCDC150, ITGB3BP, ANKRD50, PPM1H, DAPK1, RIPK4, NAA16, ZNF33B, SPINT1, VOPP1, NRL, NRIP1, LDHB, GOLT1A, RICTOR, ZCCHC4, TMEM192, YAF2, COL2A1, MSANTD4, SPATA17, RPLP0, SYDE2, ELMO2, GLT6D1,
CNNM1, FUBP1, YEATS4, DIAPH3, TBX15, RRM2B, CYP4V2, GUF1, SLC22A10, CMTM6, RNF168, RNASE6, SOX12, TMEM97, PFKFB2, TIGD6, CASP3, TTLL6, LRIG2, DCP1A, CBLL1, RFESD, GGNBP2, MARCHF7, MRPS35,
TMEM39B, DNAJC10, GTF3C2, HSD17B11, NIBAN2, RRM2, ETFRF1, NEURL2, GNL3L, NR5A2, AP4S1, ARL4A, H2BC5, ETF1, PPP2R1A, FAM107A, XRN2, NUP210L, RESF1, SLC35E2B, YBEY, MAP9, MICU1, TXNDC9, NTRK2
